# GOBP_NEGATIVE_REGULATION_OF_HORMONE_BIOSYNTHETIC_PROCESS

Organism: Homo sapiens
Source: MSigDB 2026.2.Hs, GO biological process

negative regulation of hormone biosynthetic process

Members (5):
- WNT4 (Wnt family member 4)
- DKK3 (dickkopf Wnt signaling pathway inhibitor 3)
- REST (RE1 silencing transcription factor)
- BMP2 (bone morphogenetic protein 2)
- BMP5 (bone morphogenetic protein 5)

Exact source: GO:0032353
